Organism: Rattus norvegicus
Source: Alliance of Genome Resources disease annotations
Evidence codes: IEA electronic annotation

Associated genes (1):
- Vkorc1 (vitamin K epoxide reductase complex, subunit 1): implicated via orthology, IEA based on VKORC1 (Hsa)

Disease: combined deficiency of vitamin K-dependent clotting factors 2
A hereditary combined deficiency of vitamin K-dependent clotting factors that has material basis in homozygous or compound heterozygous mutation in the VKORC1 gene on chromosome 16p11.2.
Identifier: DOID:0112174
Synonyms: combined deficiency of vitamin K-dependent clotting factors, type 2; VKCFD2
Parent terms: is a autosomal recessive disease; is a hereditary combined deficiency of vitamin K-dependent clotting factors; is a Coagulation Protein Disorders
